Organism: Homo sapiens
Source: ChEA3 tissue library, muscle
Content: genes co-expressed with the factor in samples of this tissue

Co-expressed genes (300):
ZNF407, ASH1L, KMT2C, SPG11, RALGAPA1, ZNF782, MED13, UBN2, CEP350, WDR7, MDN1, ATG2B, GIGYF2, MYO9A, VPS13C, NCOR1, BRD10, ZBED6, INO80D, UBR5, BIRC6, VCPIP1, SETD2, VPS13D, HOOK3,
RP11-274B21.1, CHD9, BRWD1, PHC3, BLTP1, USP34, ZBTB20, ATAD2B, GPATCH2L, AKAP9, RC3H1, CPLANE1, MED13L, LNPEP, INVS, TUT4, FNIP1, N4BP2L2, MLH3, RIF1, GAPVD1, UBR2, CRYBG3, ZNF460, TAF1,
PIAS2, PPP6R3, ZNF573, CEP192, TNRC6B, PCM1, DMXL1, MKLN1, MTR, ELK4, ZFYVE26, TMEM14EP, ALMS1, SPATA31G1, KANSL1, ANKAR, NHLRC2, ZNF780B, DIAPH2, RNF169, ICE1, ARHGEF12, SCAF8, ATXN7, MDM4,
AC003989.4, BAZ2B, CDK13, HECTD4, BPTF, HUWE1, RBM15, ARHGAP10, CPED1, LONP2, ANKRD12, RTTN, HMBOX1, NOL9, APC, INO80, PCDHGB8P, KAT6A, MGA, DMD, ZFX, TSPYL6, ZBTB37, PIKFYVE, TAS2R30,
TCP11L2, TNRC6A, DYRK1A, XRN1, KANSL1L, ELF2, MAP3K2, MFSD1P1, ZNF91, BDP1, CTD-2540L5.9, DOP1A, ZNF264, ROCK2, ZC3H6, ARID1B, HECTD1, RAB11FIP1P1, ATF7IP, WDFY3, CACUL1, RP11-176H8.1, MAP3K4, SPAG9, TTC21B,
VPS13A, RICTOR, USP24, LCOR, BRAF, PHIP, ANKRD17, ZNF510, TDRD3, SYNE1, SMG1P5, ERCC6L2, HELZ, ANKHD1, PTPN14, DNHD1, SLC60A2, SMAD4, CLASP1, ZNF652, CHD6, LRRC37A2, ANKRD36, RP11-213G2.3, ARFGEF1,
PCNX1, PCDHGA8, SNX13, PCDHGB9P, TTN, NFIA, MYCBP2, ACOX1, ZNF507, CH17-472G23.4, IKZF2, PCF11, RAPGEF6, NBEAL1, ZNF417, CDKAL1, RORA, ADAM20, PLEKHM3, NRDE2, BICRAL, PHB1P12, RP11-454F8.2, CCDC66, INSR,
THADA, SENP6, FBXW7, LRP6, RP11-687F6.4, ZNF808, LRIG2, TULP4, FGD4, HIPK3, USF3, NAA25, NR2C2, B3GALNT2, LRCH3, EPC1, NCOA2, ZNF250, MKRN5P, RP11-17E4.1, HERC1, ZNF398, ATP8A2P2, PHF3, SMG1P1,
USP9X, DENND4C, ZNF101P2, RP11-8L18.3, CAMSAP2, FBXL20, MLANA, SOX6, CEP85L, CARF, AGO3, NEK4, PRELID1P3, TTBK2, ZNF280D, HERC2, TRIP12, ZNF644, RBSN, SNX27, SHPRH, GDAP2, RALGAPA2, ABCA5, VPS8,
MON2, YBX1P3, ZNF292, OTUD7B, ICE2, KCNRG, CARINH, ZNF543, CXCR6, DST, KRT18P31, TRIP11, BNC2, RANBP2, RP11-9J18.1, RREB1, AFF1, DNAH1, INPP4A, ZNF814, FANCC, C6orf163, TET2, DENND4A, TOGARAM1,
MBD5, ZZEF1, FBXL4, HIVEP2, ZNF587B, CENPC, DICER1, INPP5B, RP11-1023L17.1, BMP2KL, ZNF451, AC096949.1, ZNF577, GOLGA4, ZNF805, SECISBP2, ITIH6, ZNF594, PARD3, ZNF233, SETBP1, HNRNPRP1, MTPAP, HYCC2, TATDN2P3,
RFX7, SRMP2, ZNF148, USP47, LIFR, PDE4D, NEB, BCLAF3, CSPP1, ANKRD36C, RBM12B, MORC3, ZNF721, ZNF776, NEK10, UBR1, RP11-214J9.1, TNKS, KMT2A, PTPRQ, LNPK, ZNF44, ZXDC, TAS2R64P, TSC1

Transcription factor: ZNF236 (zinc finger protein 236)
